Gene list: 20038735-TableA2
Species: Homo sapiens
Database: Harmonizome dataset GeneSigDB Published Gene Signatures
Study: PMID:20038735
Link: http://genesigdb.org/genesigdb/signaturedetail.jsp?signatureId=20038735-TableA2
Set type: PubMedID
Association: gene-PubMedID associations by PubMedID of publication reporting gene signature
Measurement: association by data aggregation

Genes (77):
- ITM2A (integral membrane protein 2A)
- ALOX5AP (arachidonate 5-lipoxygenase activating protein)
- SH3TC1 (SH3 domain and tetratricopeptide repeats 1)
- ALOX5 (arachidonate 5-lipoxygenase)
- KLF11 (KLF transcription factor 11)
- HOXB2 (homeobox B2)
- TUBB6 (tubulin beta 6 class V)
- HOXA5 (homeobox A5)
- CD9 (CD9 molecule)
- TOB1 (transducer of ERBB2, 1)
- TRH (thyrotropin releasing hormone)
- GYPC (glycophorin C (Gerbich blood group))
- HOXA9 (homeobox A9)
- CFD (complement factor D)
- ALDH2 (aldehyde dehydrogenase 2 family member)
- CD34 (CD34 molecule)
- CEBPA (CCAAT enhancer binding protein alpha)
- BASP1 (brain abundant membrane attached signal protein 1)
- POU4F1 (POU class 4 homeobox 1)
- NDFIP1 (Nedd4 family interacting protein 1)
- PPBP (pro-platelet basic protein)
- HOXB6 (homeobox B6)
- ARHGEF3 (Rho guanine nucleotide exchange factor 3)
- TSPO (translocator protein)
- PELI1 (pellino E3 ubiquitin protein ligase 1)
- S100B (S100 calcium binding protein B)
- CD38 (CD38 molecule)
- CTSW (cathepsin W)
- ANKRD27 (ankyrin repeat domain 27)
- SUCLG2 (succinate-CoA ligase GDP-forming subunit beta)
- SCO2 (synthesis of cytochrome C oxidase 2)
- CSRP2 (cysteine and glycine rich protein 2)
- TSPAN7 (tetraspanin 7)
- F13A1 (coagulation factor XIII A chain)
- CAST (calpastatin)
- GBP2 (guanylate binding protein 2)
- SH3BP5 (SH3 domain binding protein 5)
- CLC (Charcot-Leyden crystal galectin)
- KLF10 (KLF transcription factor 10)
- COL4A5 (collagen type IV alpha 5 chain)
- AZU1 (azurocidin 1)
- CSTB (cystatin B)
- BEX4 (brain expressed X-linked 4)
- DDIT4 (DNA damage inducible transcript 4)
- SNX10 (sorting nexin 10)
- PLAUR (plasminogen activator, urokinase receptor)
- BEX3 (brain expressed X-linked 3)
- PRKAR2B (protein kinase cAMP-dependent type II regulatory subunit beta)
- CTNNA1 (catenin alpha 1)
- SCHIP1 (schwannomin interacting protein 1)
- HOXA10 (homeobox A10)
- IGHM (immunoglobulin heavy constant mu)
- MEST (mesoderm specific transcript)
- TREM1 (triggering receptor expressed on myeloid cells 1)
- BTG1 (BTG anti-proliferation factor 1)
- CLEC7A (C-type lectin domain containing 7A)
- HLX (H2.0 like homeobox)
- TRIB1 (tribbles pseudokinase 1)
- ADGRE1 (adhesion G protein-coupled receptor E1)
- CEBPB (CCAAT enhancer binding protein beta)
- TNS3 (tensin 3)
- STAP1 (signal transducing adaptor family member 1)
- MPO (myeloperoxidase)
- ITM2C (integral membrane protein 2C)
- P2RX5 (purinergic receptor P2X 5)
- TSPAN13 (tetraspanin 13)
- CD52 (CD52 molecule)
- ARL4C (ARF like GTPase 4C)
- HMOX1 (heme oxygenase 1)
- ACSL1 (acyl-CoA synthetase long chain family member 1)
- ZFP36L2 (ZFP36 like 2 zinc finger CCCH-type)
- IRS2 (insulin receptor substrate 2)
- CXCR4 (C-X-C motif chemokine receptor 4)
- CD96 (CD96 molecule)
- BAG3 (BAG cochaperone 3)
- S100A8 (S100 calcium binding protein A8)
- CYTL1 (cytokine like 1)
